Curated Gene Ontology annotations of one organism
Evidence codes: ISS sequence or structural similarity

mitochondrial electron transport, NADH to ubiquinone (biological process, GO:0006120)
- MT-ND2 (NADH-ubiquinone oxidoreductase chain 2): involved in, ISS

mitochondrial respiratory chain complex I assembly (biological process, GO:0032981)
- MT-ND2: involved in, ISS

NADH dehydrogenase (ubiquinone) activity (molecular function, GO:0008137)
- MT-ND2: enables, ISS

mitochondrial inner membrane (cellular component, GO:0005743)
- MT-CYB (Cytochrome b): located in, ISS
- MT-ND2: located in, ISS

Organism: Natalus tumidirostris
